# Mendelian susceptibility to mycobacterial diseases due to complete IFNgammaR1 deficiency

Organism: Homo sapiens
Source: GenCC gene-disease validity submissions

Genes (1):
- IFNGR1 (interferon gamma receptor 1): supportive (autosomal recessive, Orphanet)

Identifier: MONDO:0020530
